Uria aalge: curated Gene Ontology annotations
Source: UniProt-GOA
Evidence codes: ISS sequence or structural similarity

mitochondrial inner membrane (cellular component, GO:0005743)
- MT-CYB (Cytochrome b): located in, ISS
